# combined oxidative phosphorylation deficiency 37

Organism: Drosophila melanogaster
Source: Alliance of Genome Resources disease annotations
Evidence codes: IEA electronic annotation

A combined oxidative phosphorylation deficiency characterized by hypotonia, failure to thrive, liver disfunction, and neurodegeneration that has material basis in homozygous or compound heterozygous mutation in MICOS13 on chromosome 19p13.3.

Associated genes (3):
- CG43328 (uncharacterized protein): implicated via orthology, IEA based on MICOS13 (Hsa)
- QIL1 (QIL1): implicated via orthology, IEA based on MICOS13 (Hsa)
- CG15296 (uncharacterized protein): implicated via orthology, IEA based on MICOS13 (Hsa)

Identifier: DOID:0111499
Synonyms: COXPD37; MICOS13-RELATED CONDITION; MITOCHONDRIAL HEPATO-ENCEPHALOPATHY
Parent terms: is a autosomal recessive disease; is a combined oxidative phosphorylation deficiency
